# regulation of growth hormone secretion

Organism: Homo sapiens
Source: Gene Ontology annotations
Aspect: biological process
Evidence codes: IEA electronic annotation; IMP mutant phenotype

Any process that modulates the frequency, rate or extent of the regulated release of growth hormone from a cell.

Genes annotated directly (2):
- CHD7 (chromodomain helicase DNA binding protein 7): involved in, IMP PMID:9556299
- GHSR (growth hormone secretagogue receptor): involved in, IEA

Further genes annotated to more specific terms (8):
- ADCYAP1 (adenylate cyclase activating polypeptide 1)
- DRD2 (dopamine receptor D2)
- GABBR1 (gamma-aminobutyric acid type B receptor subunit 1)
- GHRH (growth hormone releasing hormone)
- GHRHR (growth hormone releasing hormone receptor)
- GHRL (ghrelin and obestatin prepropeptide)
- ITSN1 (intersectin 1)
- SELENOT (selenoprotein T)

Identifier: GO:0060123
Parent terms: is a regulation of peptide hormone secretion
Regulates: regulates growth hormone secretion
Child terms with annotated genes: positive regulation of growth hormone secretion (8)
